Gene list: IL2DR(WBbt:0004543)
Species: Caenorhabditis elegans
Database: WormEnrichr library Anatomic Associations WormBase 2018
Set type: genes associated with an anatomical structure

Genes (19):
osm-3, dop-6, lgc-53, gcy-19, cho-1, npr-5, daf-38, dyf-3, ace-4, mapk-15, ace-3, daf-25, srab-12, cha-1, daf-37, pnc-1, unc-17, ncr-1, unc-5
